riboflavin kinase activity
Drosophila melanogaster, Gene Ontology annotations

Catalysis of the reaction: ATP + riboflavin = ADP + FMN + 2 H+.

Identifier: GO:0008531
Parent terms: is a kinase activity; is a phosphotransferase activity, alcohol group as acceptor
Aspect: molecular function
Evidence codes: IBA biological aspect of ancestor; IEA electronic annotation; ISS sequence or structural similarity

Genes annotated directly (1):
- Rfk (Riboflavin kinase): enables, IEA; ISS; IBA
